Organism: Drosophila melanogaster
Source: Alliance of Genome Resources disease annotations
Evidence codes: IEA electronic annotation

Associated genes (26):
- alpha-Cat (alpha Catenin): marker via orthology, IEA based on CTNNA1 (Hsa)
- Cdk4 (Cyclin-dependent kinase 4): marker via orthology, IEA based on CDK4 (Hsa)
- CG9095 (uncharacterized protein): marker via orthology, IEA based on CD46 (Hsa)
- CycD (Cyclin D): marker via orthology, IEA based on CCND1 (Hsa)
- CycE (Cyclin E): marker via orthology, IEA based on CCNE1 (Hsa)
- CycG (Cyclin G): marker via orthology, IEA based on CCNG1 (Hsa)
- dap (dacapo): marker via orthology, IEA based on CDKN1B (Hsa)
- Diap1 (Death-associated inhibitor of apoptosis 1): marker via orthology, IEA based on XIAP (Hsa)
- Diap2 (Death-associated inhibitor of apoptosis 2): marker via orthology, IEA based on XIAP (Hsa)
- Dif (Dorsal-related immunity factor): marker via orthology, IEA based on RELA (Hsa)
- dl (dorsal): marker via orthology, IEA based on RELA (Hsa)
- dlg1 (discs large 1): marker via orthology, IEA based on DLG1 (Hsa)
- Fas3 (Fasciclin 3): marker via orthology, IEA based on CADM1 (Hsa)
- HDAC1 (Histone deacetylase 1): marker via orthology, IEA based on HDAC1 (Hsa), HDAC2 (Hsa)
- HDAC6 (Histone deacetylase 6): marker via orthology, IEA based on HDAC6 (Hsa)
- Meltrin (meltrin): marker via orthology, IEA based on ADAM9 (Hsa)
- Mlh1 (Mlh1): marker via orthology, IEA based on MLH1 (Hsa)
- p53 (p53): marker via orthology, IEA based on TP63 (Hsa), TP73 (Hsa)
- Phb1 (Prohibitin 1): marker via orthology, IEA based on PHB1 (Hsa)
- Pten (Phosphatase and tensin homolog): marker via orthology, IEA based on PTEN (Hsa)
- Pvr (PDGF- and VEGF-receptor related): marker via orthology, IEA based on CSF1R (Hsa)
- Rbf2 (Retinoblastoma-family protein 2): marker via orthology, IEA based on RB1 (Hsa)
- SF2 (Splicing factor 2): marker via orthology, IEA based on SRSF1 (Hsa)
- Skp2 (S-phase kinase-associated protein 2): marker via orthology, IEA based on SKP2 (Hsa)
- spel1 (spellchecker1): marker via orthology, IEA based on MSH2 (Hsa)
- Top2 (Topoisomerase 2): marker via orthology, IEA based on TOP2A (Hsa)

Disease: cervix uteri carcinoma in situ
An uterus carcinoma in situ that is located in the uterine cervix.
Identifier: DOID:8991
Synonyms: carcinoma in situ of cervix; carcinoma in situ of uterine cervix; carcinoma of cervix stage 0; cervical intraepithelial neoplasia; Cervical Intraepithelial Neoplasia, Grade III; cervical intraepithelial neoplasia grade III with severe dysplasia
Parent terms: is a Uterine Cervical Neoplasms; is a uterus carcinoma in situ
